Sensorineural hearing impairment (part 1 of 3)
Homo sapiens, Human Phenotype Ontology gene annotations

A type of hearing impairment in one or both ears related to an abnormal functionality of the cochlear nerve.

Identifier: HP:0000407
Synonyms: Hearing loss, sensorineural; Sensorineural deafness; Sensorineural hearing loss
Parent terms: is a Hearing impairment; is a Functional abnormality of the inner ear
Child terms with annotated genes: Progressive sensorineural hearing impairment (55); Mixed hearing impairment (42); High-frequency sensorineural hearing impairment (6); Congenital sensorineural hearing impairment (60); Low-frequency sensorineural hearing impairment (4); Mild neurosensory hearing impairment (2); Adult onset sensorineural hearing impairment (5); Bilateral sensorineural hearing impairment (98); Severe sensorineural hearing impairment (14); Childhood onset sensorineural hearing impairment (18); Profound sensorineural hearing impairment (12); Old-aged sensorineural hearing impairment (1)

Genes with this phenotype in their diseases (895):
- CDC14A: autosomal recessive nonsyndromic hearing loss 32 (OMIM:608653)
- STX4: hearing loss, autosomal recessive 123 (OMIM:620745, 8/8)
- FOXRED1: Isolated complex I deficiency (ORPHA:2609, very frequent)
- CDH23 (cadherin related 23): Usher syndrome type 1 (ORPHA:231169, very frequent)
- FGFR2: Saethre-Chotzen syndrome (ORPHA:794, occasional); Apert syndrome (ORPHA:87, occasional); Lacrimoauriculodentodigital syndrome (ORPHA:2363, occasional)
- JPH2: Familial isolated dilated cardiomyopathy (ORPHA:154, occasional)
- GBA2: Autosomal recessive cerebellar ataxia with late-onset spasticity (ORPHA:352641, occasional)
- FASTKD2: mitochondrial complex IV deficiency, nuclear type 1 (OMIM:220110)
- GJB6: autosomal recessive nonsyndromic hearing loss 1A (OMIM:220290)
- TMEM132E: hearing loss, autosomal recessive 99 (OMIM:618481, 2/2)
- BRAF: Noonan syndrome with multiple lentigines (ORPHA:500, very frequent); LEOPARD syndrome 3 (OMIM:613707, 1/1); Noonan syndrome (ORPHA:648, occasional); 1 more
- TTR: amyloidosis, hereditary systemic 1 (OMIM:105210, 2/4)
- SLC19A2: thiamine-responsive megaloblastic anemia syndrome (OMIM:249270, 6/7); Thiamine-responsive megaloblastic anemia syndrome (ORPHA:49827, very frequent)
- DNMT3B (DNA methyltransferase 3 beta): Facioscapulohumeral dystrophy (ORPHA:269, frequent)
- PEX7 (peroxisomal biogenesis factor 7): rhizomelic chondrodysplasia punctata type 1 (OMIM:215100); Adult Refsum disease (ORPHA:773, very frequent); peroxisome biogenesis disorder 9B (OMIM:614879, 1/1); 1 more
- FIBP: tall stature-intellectual disability-renal anomalies syndrome (OMIM:617107, occasional); Tall stature-intellectual disability-renal anomalies syndrome (ORPHA:500095, frequent)
- STX1A: Williams syndrome (ORPHA:904, frequent)
- LMX1B: nail-patella syndrome (OMIM:161200)
- ACTC1: Familial isolated dilated cardiomyopathy (ORPHA:154, occasional)
- FLNA: Frontometaphyseal dysplasia (ORPHA:1826, frequent); frontometaphyseal dysplasia 1 (OMIM:305620)
- NR2E3: Retinitis pigmentosa (ORPHA:791, very frequent)
- NDUFAF5: Isolated complex I deficiency (ORPHA:2609, very frequent)
- PLS1: hearing loss, autosomal dominant 76 (OMIM:618787, 4/4)
- CFAP418: Retinitis pigmentosa (ORPHA:791, very frequent)
- POU1F1: Hypothyroidism due to deficient transcription factors involved in pituitary development or function (ORPHA:226307, occasional)
- WAC: DeSanto-Shinawi syndrome due to WAC point mutation (OMIM:616708, occasional)
- MGAT2: MGAT2-congenital disorder of glycosylation (OMIM:212066)
- NDUFA9: Isolated complex I deficiency (ORPHA:2609, very frequent)
- MYO6: autosomal recessive nonsyndromic hearing loss 37 (OMIM:607821, 6/6); autosomal dominant nonsyndromic hearing loss 22 (OMIM:606346)
- DTYMK: neurodegeneration, childhood-onset, with progressive microcephaly (OMIM:619847, 1/2)
- TAFAZZIN: Familial isolated dilated cardiomyopathy (ORPHA:154, occasional)
- NDUFS1: Isolated complex I deficiency (ORPHA:2609, very frequent)
- CTLA4: Granulomatosis with polyangiitis (ORPHA:900, occasional)
- PEX11B (peroxisomal biogenesis factor 11 beta): Infantile Refsum disease (ORPHA:772, frequent); Neonatal adrenoleukodystrophy (ORPHA:44, very frequent); Zellweger syndrome (ORPHA:912, frequent)
- EYA1 (EYA transcriptional coactivator and phosphatase 1): BOR syndrome (ORPHA:107, occasional); branchiootic syndrome 1 (OMIM:602588); branchiootorenal syndrome 1 (OMIM:113650); 1 more
- BCOR: Oculofaciocardiodental syndrome (ORPHA:2712, occasional); microphthalmia, syndromic 2 (OMIM:300166)
- DNM1L: Autosomal dominant optic atrophy, classic form (ORPHA:98673, frequent)
- PTDSS1 (phosphatidylserine synthase 1): Lenz-Majewski hyperostotic dwarfism (OMIM:151050)
- CA4 (carbonic anhydrase 4): Retinitis pigmentosa (ORPHA:791, very frequent)
- NEXN: Familial isolated dilated cardiomyopathy (ORPHA:154, occasional)
- FLRT3: Kallmann syndrome (ORPHA:478, occasional)
- RNU6-1: Retinitis pigmentosa (ORPHA:791, very frequent)
- CERKL: Retinitis pigmentosa (ORPHA:791, very frequent)
- EP300: Rubinstein-Taybi syndrome due to EP300 haploinsufficiency (ORPHA:353284, very rare)
- GPR156: hearing loss, autosomal recessive 121 (OMIM:620551, 5/5)
- DHRS3: craniosynostosis-scoliosis syndrome (OMIM:621499, 2/2)
- TRRAP: hearing loss, autosomal dominant 75 (OMIM:618778, 4/4)
- ABCD1: CADDS (ORPHA:369942, frequent)
- HOMER2 (homer scaffold protein 2): autosomal dominant nonsyndromic hearing loss 68 (OMIM:616707, 10/10)
- PCNA: ataxia-telangiectasia-like disorder 2 (OMIM:615919, 4/4)
- COCH: hearing loss, autosomal recessive 110 (OMIM:618094, 2/2)
- HYAL2 (hyaluronidase 2): Muggenthaler-Chowdhury-Chioza syndrome (OMIM:621063, 1/7)
- MOGS: MOGS-CDG (ORPHA:79330, occasional); MOGS-congenital disorder of glycosylation (OMIM:606056)
- GDF6: Klippel-Feil syndrome 1, autosomal dominant (OMIM:118100, 8/24)
- FAT4: van Maldergem syndrome 2 (OMIM:615546)
- CNGA1: Retinitis pigmentosa (ORPHA:791, very frequent)
- BAZ1B: Williams syndrome (ORPHA:904, frequent)
- TBX22: Abruzzo-Erickson syndrome (ORPHA:921, frequent)
- MT-TI: MERRF syndrome (OMIM:545000)
- CLDN9 (claudin 9): hearing loss, autosomal recessive 116 (OMIM:619093, 3/3)
- IRX5: craniofacial dysplasia - osteopenia syndrome (OMIM:611174, 4/4)
- TMTC4: hearing loss, autosomal recessive 122 (OMIM:620714, 2/2)
- RPGR: Retinitis pigmentosa (ORPHA:791, very frequent)
- JKAMP (JNK1/MAPK8 associated membrane protein): neurodevelopmental disorder with seizures and impaired intellectual and language development (OMIM:621533, 1/1)
- DUX4: Facioscapulohumeral dystrophy (ORPHA:269, frequent)
- TBC1D24: DOORS syndrome (OMIM:220500, 27/27)
- USH1G: Usher syndrome type 1G (OMIM:606943); Usher syndrome type 1 (ORPHA:231169, very frequent)
- MAP2K1: Noonan syndrome 1 (OMIM:163950)
- FDXR: multiple mitochondrial dysfunctions syndrome 9B (OMIM:620887, 3/6)
- DCDC2: autosomal recessive nonsyndromic hearing loss 66 (OMIM:610212, 8/8)
- GUSB: mucopolysaccharidosis type 7 (OMIM:253220, 10/24)
- PUS3: Severe growth deficiency-strabismus-extensive dermal melanocytosis-intellectual disability syndrome (ORPHA:488627, occasional)
- ARHGEF18: Retinitis pigmentosa (ORPHA:791, very frequent)
- NLRP12: familial cold autoinflammatory syndrome 2 (OMIM:611762, 2/3)
- GALE: galactose epimerase deficiency (OMIM:230350)
- MAN2B1: Alpha-mannosidosis, infantile form (ORPHA:309282, occasional); alpha-mannosidosis (OMIM:248500)
- FAM149B1: Joubert syndrome 36 (OMIM:618763, 1/4)
- CLCNKB: Bartter disease type 4B (OMIM:613090)
- COQ2: coenzyme Q10 deficiency, primary, 1 (OMIM:607426)
- AFG2A (AAA ATPase AFG2A): microcephaly-intellectual disability-sensorineural hearing loss-epilepsy-abnormal muscle tone syndrome (OMIM:616577, 14/14); Microcephaly-intellectual disability-sensorineural hearing loss-epilepsy-abnormal muscle tone syndrome (ORPHA:457351, very frequent)
- EYA4: autosomal dominant nonsyndromic hearing loss 10 (OMIM:601316); dilated cardiomyopathy 1J (OMIM:605362)
- CTBP1: Wolf-Hirschhorn syndrome (OMIM:194190, 15%)
- CTSA: brain small vessel disease 6 with leukoencephalopathy (OMIM:621394, 1/1)
- ABHD12: PHARC syndrome (OMIM:612674, 19/19)
- CLCN3: neurodevelopmental disorder with hypotonia and brain abnormalities (OMIM:619512, 1/8)
- SLC17A8 (solute carrier family 17 member 8): autosomal dominant nonsyndromic hearing loss 25 (OMIM:605583, 23/23)
- TMC1: autosomal dominant nonsyndromic hearing loss 36 (OMIM:606705); autosomal recessive nonsyndromic hearing loss 7 (OMIM:600974)
- SAXO6: Retinitis pigmentosa (ORPHA:791, very frequent)
- RET: Haddad syndrome (ORPHA:99803, occasional)
- RNF220: leukodystrophy, hypomyelinating, 23, with ataxia, deafness, liver dysfunction, and dilated cardiomyopathy (OMIM:619688, 9/9)
- PEX2: Infantile Refsum disease (ORPHA:772, frequent); Neonatal adrenoleukodystrophy (ORPHA:44, very frequent); peroxisome biogenesis disorder 5A (Zellweger) (OMIM:614866, 1/4); 2 more
- ARSG: Usher syndrome, type 4 (OMIM:618144, 1/1); Usher syndrome type 3 (ORPHA:231183, very frequent)
- SHH (sonic hedgehog signaling molecule): Midline interhemispheric variant of holoprosencephaly (ORPHA:93926, frequent); Lobar holoprosencephaly (ORPHA:93924, frequent); Alobar holoprosencephaly (ORPHA:93925, frequent); 1 more
- LMOD2: Familial isolated dilated cardiomyopathy (ORPHA:154, occasional)
- MFN2: Autosomal dominant Charcot-Marie-Tooth disease type 2A2 (ORPHA:99947, very rare)
- PRKCZ: 1p36 deletion syndrome (ORPHA:1606, occasional)
- GJB1: Charcot-Marie-Tooth disease X-linked dominant 1 (OMIM:302800, occasional)
- BTK: X-linked agammaglobulinemia (ORPHA:47, frequent)
- GTF2IRD1: Williams syndrome (ORPHA:904, frequent)
- THOC2: intellectual developmental disorder, X-linked, syndromic, Kumar type (OMIM:300957, 3/32)
- SERAC1: 3-methylglutaconic aciduria with deafness, encephalopathy, and Leigh-like syndrome (OMIM:614739, 13/14); MEGDEL syndrome (ORPHA:352328, very frequent)
- SLC39A7: agammaglobulinemia 9, autosomal recessive (OMIM:619693, 1/6)
- POLD3: immunodeficiency 122 (OMIM:620869, 1/2)
- PTPMT1: neurodevelopmental disorder with ataxia and brain abnormalities (OMIM:621199, 2/2)
- PHYH: Adult Refsum disease (ORPHA:773, very frequent); adult Refsum disease (OMIM:266500)
- SOX6: Tolchin-Le Caignec syndrome (OMIM:618971, 1/19)
- VPS33B: keratoderma-ichthyosis-deafness syndrome, autosomal recessive (OMIM:620009, 3/3)
- RDH12 (retinol dehydrogenase 12): Retinitis pigmentosa (ORPHA:791, very frequent)
- IMPDH1: Retinitis pigmentosa (ORPHA:791, very frequent)
- ABCC9: Familial isolated dilated cardiomyopathy (ORPHA:154, occasional)
- ACTN2: Familial isolated dilated cardiomyopathy (ORPHA:154, occasional)
- ERCC6: Cockayne syndrome type 2 (OMIM:133540, 2/2); COFS syndrome (ORPHA:1466, frequent); De Sanctis-Cacchione syndrome (OMIM:278800, 1/2); 1 more
- PDE6G: Retinitis pigmentosa (ORPHA:791, very frequent)
- TOPORS: Retinitis pigmentosa (ORPHA:791, very frequent)
- PAX2: renal coloboma syndrome (OMIM:120330, 1/4)
- KLHL7: Retinitis pigmentosa (ORPHA:791, very frequent)
- EIF3F: intellectual developmental disorder, autosomal recessive 67 (OMIM:618295, 12/21)
- BEST1: Retinitis pigmentosa (ORPHA:791, very frequent)
- MT-ND5: MERRF (ORPHA:551, very frequent); MELAS (ORPHA:550, frequent); Mitochondrial DNA-associated Leigh syndrome (ORPHA:255210, occasional)
- EYS: Retinitis pigmentosa (ORPHA:791, very frequent)
- WHCR (Wolf-Hirschhorn syndrome): Wolf-Hirschhorn syndrome (OMIM:194190, 15%)
- SPRED2: Noonan syndrome (ORPHA:648, occasional)
- RBM8A: Thrombocytopenia-absent radius syndrome (ORPHA:3320, occasional)
- HLA-DRB1: Vogt-Koyanagi-Harada disease (ORPHA:3437, frequent)
- NDUFAF4: Isolated complex I deficiency (ORPHA:2609, very frequent)
- DNAJC3: juvenile-onset diabetes mellitus-central and peripheral neurodegeneration syndrome (OMIM:616192, 5/5)
- RERE: 1p36 deletion syndrome (ORPHA:1606, occasional); neurodevelopmental disorder with or without anomalies of the brain, eye, or heart (OMIM:616975, 1/10)
- FOXH1: Midline interhemispheric variant of holoprosencephaly (ORPHA:93926, frequent); Lobar holoprosencephaly (ORPHA:93924, frequent); Alobar holoprosencephaly (ORPHA:93925, frequent); 1 more
- RRM2B: Mitochondrial neurogastrointestinal encephalomyopathy (ORPHA:298, frequent); Rod-Cone Dystrophy, Sensorineural Deafness, and Fanconi-Type Renal Dysfunction (OMIM:268315, 1/6)
- ILDR1: autosomal recessive nonsyndromic hearing loss 42 (OMIM:609646)
- NDUFB11: Isolated complex I deficiency (ORPHA:2609, very frequent)
- RNU6ATAC: Mendez-Johnson immunoneurologic syndrome (OMIM:621585, 1/1)
- FTO: lethal polymalformative syndrome, Boissel type (OMIM:612938, 5/5)
- CDON: Midline interhemispheric variant of holoprosencephaly (ORPHA:93926, frequent); Lobar holoprosencephaly (ORPHA:93924, frequent); Alobar holoprosencephaly (ORPHA:93925, frequent); 1 more
- MECOM: Radio-ulnar synostosis-amegakaryocytic thrombocytopenia syndrome (ORPHA:71289, occasional); radioulnar synostosis with amegakaryocytic thrombocytopenia 2 (OMIM:616738, 2/3)
- ATP6V1B2: Zimmermann-Laband syndrome (ORPHA:3473, very rare); autosomal dominant deafness - onychodystrophy syndrome (OMIM:124480, 3/3); Zimmermann-Laband syndrome 2 (OMIM:616455, 1/2)
- C1QBP: combined oxidative phosphorylation deficiency 33 (OMIM:617713, 1/4)
- SDHA: Familial isolated dilated cardiomyopathy (ORPHA:154, occasional)
- ARL3: Retinitis pigmentosa (ORPHA:791, very frequent)
- RNASET2 (ribonuclease T2): cystic leukoencephalopathy without megalencephaly (OMIM:612951, occasional)
- ROM1: Retinitis pigmentosa (ORPHA:791, very frequent)
- USH2A: Retinitis pigmentosa (ORPHA:791, very frequent); Usher syndrome type 2 (ORPHA:231178, very frequent)
- XRCC4: short stature, microcephaly, and endocrine dysfunction (OMIM:616541, occasional)
- SMC3: Cornelia de Lange syndrome (ORPHA:199, frequent)
- CISD2: Wolfram syndrome 2 (OMIM:604928, 14/16); Wolfram syndrome (ORPHA:3463, very frequent)
- SNX14 (sorting nexin 14): autosomal recessive spinocerebellar ataxia 20 (OMIM:616354, occasional); Intellectual disability-coarse face-macrocephaly-cerebellar hypotrophy syndrome (ORPHA:397709, frequent)
- TDO2: familial hypertryptophanemia (OMIM:600627)
- RPL10: X-linked microcephaly-growth retardation-prognathism-cryptorchidism syndrome (ORPHA:435938, frequent); X-linked intellectual disability-cerebellar hypoplasia-spondylo-epiphyseal dysplasia syndrome (ORPHA:459070, occasional)
- METTL27: Williams syndrome (ORPHA:904, frequent)
- LORICRIN (loricrin cornified envelope precursor protein): Keratoderma hereditarium mutilans with ichthyosis (ORPHA:79395)
- TG: Familial thyroid dyshormonogenesis (ORPHA:95716, very rare)
- ELN: Williams syndrome (ORPHA:904, frequent); Williams-Beuren syndrome (OMIM:194050, frequent)
- AP1S1: MEDNIK syndrome (OMIM:609313, 5/6)
- NLRP3: CINCA syndrome (ORPHA:1451, very frequent); Familial cold urticaria (ORPHA:47045, occasional)
- MT-TP: MERRF syndrome (OMIM:545000); MERRF (ORPHA:551, very frequent)
- POLG: progressive external ophthalmoplegia with mitochondrial DNA deletions, autosomal recessive 1 (OMIM:258450, 1/1); sensory ataxic neuropathy, dysarthria, and ophthalmoparesis (OMIM:607459, 1/7); mitochondrial DNA depletion syndrome 1 (OMIM:603041, 14/31); 2 more
- FEZF1: Kallmann syndrome (ORPHA:478, occasional)
- ACO2: infantile cerebellar-retinal degeneration (OMIM:614559, 2/8)
- DIAPH3: autosomal dominant auditory neuropathy 1 (OMIM:609129)
- TYR: Waardenburg syndrome type 2 (ORPHA:895, frequent)
- DIABLO (diablo IAP-binding mitochondrial protein): autosomal dominant nonsyndromic hearing loss 64 (OMIM:614152, 16/16)
- FOXL1: otosclerosis 11 (OMIM:620576, 4/8)
- SOS2: Noonan syndrome (ORPHA:648, occasional)
- LZTR1: Noonan syndrome (ORPHA:648, occasional)
- OTX2 (orthodenticle homeobox 2): Septo-optic dysplasia spectrum (ORPHA:3157, occasional)
- CCND1 (cyclin D1): von Hippel-Lindau disease (OMIM:193300, 34/35)
- GRAP: hearing loss, autosomal recessive 114 (OMIM:618456)
- SPRY4: Kallmann syndrome (ORPHA:478, occasional)
- SBF2: Charcot-Marie-Tooth disease type 4B2 (OMIM:604563); Charcot-Marie-Tooth disease type 4B2 (ORPHA:99956, occasional)
- CNOT3: intellectual developmental disorder with speech delay, autism, and dysmorphic facies (OMIM:618672, 1/16)
- GNPTAB: Mucolipidosis type II (ORPHA:576, very rare); Mucolipidosis type III alpha/beta (ORPHA:423461, very rare)
- GLI2: Midline interhemispheric variant of holoprosencephaly (ORPHA:93926, frequent); Lobar holoprosencephaly (ORPHA:93924, frequent); Alobar holoprosencephaly (ORPHA:93925, frequent); 1 more
- GFER: congenital cataract-progressive muscular hypotonia-hearing loss-developmental delay syndrome (OMIM:613076)
- CDC45: Meier-Gorlin syndrome 7 (OMIM:617063, 1/15)
- GLIS3: neonatal diabetes mellitus with congenital hypothyroidism (OMIM:610199, occasional)
- IFT140: Retinitis pigmentosa (ORPHA:791, very frequent)
- SLC4A11: Congenital hereditary endothelial dystrophy type II (ORPHA:293603, occasional); Corneal dystrophy-perceptive deafness syndrome (ORPHA:1490, very frequent); corneal dystrophy-perceptive deafness syndrome (OMIM:217400)
- MED12 (mediator complex subunit 12): FG syndrome type 1 (ORPHA:93932, occasional); FG syndrome 1 (OMIM:305450)
- LARS1: infantile liver failure syndrome 1 (OMIM:615438, occasional)
- MINAR2: hearing loss, autosomal recessive 120 (OMIM:620238, 11/11)
- LIMK1: Williams syndrome (ORPHA:904, frequent)
- ARL2BP: Retinitis pigmentosa (ORPHA:791, very frequent)
- NRAP: Familial isolated dilated cardiomyopathy (ORPHA:154, occasional)
- SLC39A14: hyperostosis cranialis interna (OMIM:144755, 8/8)
- GUCA1B: Retinitis pigmentosa (ORPHA:791, very frequent)
- NR6A1: oculovertebral syndrome (OMIM:621277, 1/1)
- CREBBP: Rubinstein-Taybi syndrome due to 16p13.3 microdeletion (ORPHA:353281, occasional); Rubinstein-Taybi syndrome due to CREBBP mutations (ORPHA:353277, very rare)
- MAU2: Cornelia de Lange syndrome (ORPHA:199, frequent)
- CLDN14 (claudin 14): autosomal recessive nonsyndromic hearing loss 29 (OMIM:614035)
- KIZ: Retinitis pigmentosa (ORPHA:791, very frequent)
- ASH1L (ASH1 like histone lysine methyltransferase): intellectual developmental disorder, autosomal dominant 52 (OMIM:617796, 1/1)
- COX6B1: mitochondrial complex IV deficiency, nuclear type 1 (OMIM:220110)
- ACY1: Aminoacylase 1 deficiency (ORPHA:137754, very rare); aminoacylase 1 deficiency (OMIM:609924, 1/1)
- GUCY2D: Leber congenital amaurosis 1 (OMIM:204000)
- RAD21: Cornelia de Lange syndrome (ORPHA:199, frequent)
- OPA1: Autosomal dominant optic atrophy plus syndrome (ORPHA:1215, frequent); Autosomal dominant optic atrophy, classic form (ORPHA:98673, frequent); mitochondrial DNA depletion syndrome 14B (cardioencephalomyopathic type) (OMIM:616896, 1/2)
- COG7 (component of oligomeric golgi complex 7): COG7-congenital disorder of glycosylation (OMIM:608779, 1/3)
- S1PR2: autosomal recessive nonsyndromic hearing loss 68 (OMIM:610419)
- EBP: X-linked dominant chondrodysplasia punctata (ORPHA:35173, very rare)
- IDUA: Scheie syndrome (ORPHA:93474, occasional); Hurler-Scheie syndrome (ORPHA:93476, frequent)
- MECR (mitochondrial trans-2-enoyl-CoA reductase): Optic Atrophy 16 (OMIM:620629, 2/2)
- RPE65: Retinitis pigmentosa (ORPHA:791, very frequent)
- CRKL: Distal 22q11.2 microdeletion syndrome (ORPHA:261330, occasional)
- PDE6B: Retinitis pigmentosa (ORPHA:791, very frequent)
- COPZ1: severe congenital neutropenia 12 (OMIM:621439, 1/1)
- NDUFB3: Isolated complex I deficiency (ORPHA:2609, very frequent)
- SMPD1: Chronic neurovisceral acid sphingomyelinase deficiency (ORPHA:618891, very rare)
- MEOX1: Klippel-Feil syndrome 2, autosomal recessive (OMIM:214300)
- MT-TS2: MERRF syndrome (OMIM:545000); MERRF (ORPHA:551, very frequent); MELAS (ORPHA:550, frequent); 1 more
- SPINK5: Netherton syndrome (OMIM:256500, 1/8)
- NODAL (nodal growth differentiation factor): Midline interhemispheric variant of holoprosencephaly (ORPHA:93926, frequent); Lobar holoprosencephaly (ORPHA:93924, frequent); Alobar holoprosencephaly (ORPHA:93925, frequent); 1 more
- BCKDK: branched-chain keto acid dehydrogenase kinase deficiency (OMIM:614923, 3/21)
- SMCHD1 (structural maintenance of chromosomes flexible hinge domain containing 1): Facioscapulohumeral dystrophy (ORPHA:269, frequent)
- RRAS (RAS related): Noonan syndrome (ORPHA:648, occasional)
- MYH11: megacystis-microcolon-intestinal hypoperistalsis syndrome 2 (OMIM:619351, 1/1)
- TOP3A: progressive external ophthalmoplegia with mitochondrial DNA deletions, autosomal recessive 5 (OMIM:618098, 1/1)
- ATP11A: auditory neuropathy, autosomal dominant 2 (OMIM:620384); hearing loss, autosomal dominant 84 (OMIM:619810)
- SOX3: Septo-optic dysplasia spectrum (ORPHA:3157, occasional)
- COG4: microcephalic osteodysplastic dysplasia, Saul-Wilson type (OMIM:618150, 2/14)
- HAX1: Kostmann syndrome (OMIM:610738, 2/2)
- FKTN: Familial isolated dilated cardiomyopathy (ORPHA:154, occasional)
- PRPH2: Retinitis pigmentosa (ORPHA:791, very frequent)
- MYMK: Carey-Fineman-Ziter syndrome 1 (OMIM:254940, 1/1)
- DMXL2: hearing loss, autosomal dominant 71 (OMIM:617605, 11/11); developmental and epileptic encephalopathy, 81 (OMIM:618663, 5/6)
- MT-RNR1: MERRF (ORPHA:551, very frequent)
- MT-ATP8: Isolated ATP synthase deficiency (ORPHA:254913, occasional)
- RNU4-2: Retinitis pigmentosa (ORPHA:791, very frequent)
- MT-TK: MERRF syndrome (OMIM:545000); MERRF (ORPHA:551, very frequent); Mitochondrial DNA-associated Leigh syndrome (ORPHA:255210, occasional); 1 more
- PROP1: Hypothyroidism due to deficient transcription factors involved in pituitary development or function (ORPHA:226307, occasional)
- BAG3: Familial isolated dilated cardiomyopathy (ORPHA:154, occasional)
- TACR3: Kallmann syndrome (ORPHA:478, occasional)
- MLXIPL: Williams-Beuren syndrome (OMIM:194050, frequent)
- MAF: Aymé-Gripp syndrome (ORPHA:1272, frequent); Ayme-Gripp syndrome (OMIM:601088)
- FGF3: Deafness with labyrinthine aplasia, microtia, and microdontia (ORPHA:90024, very frequent)
- ZEB2: Mowat-Wilson syndrome due to a ZEB2 point mutation (ORPHA:261552, very rare); Mowat-Wilson syndrome due to monosomy 2q22 (ORPHA:261537, very rare)
- ABCA4 (ATP binding cassette subfamily A member 4): Retinitis pigmentosa (ORPHA:791, very frequent)
- COQ8B: Retinitis pigmentosa (ORPHA:791, very frequent)
- IL17RD: Kallmann syndrome (ORPHA:478, occasional)
- MYPN: Familial isolated dilated cardiomyopathy (ORPHA:154, occasional)
- NSD2: Wolf-Hirschhorn syndrome (OMIM:194190, 15%)
- PRPF6: Retinitis pigmentosa (ORPHA:791, very frequent)
- IDH3B: Retinitis pigmentosa (ORPHA:791, very frequent)
- SNRNP200: Retinitis pigmentosa (ORPHA:791, very frequent)
- CPLX1 (complexin 1): Wolf-Hirschhorn syndrome (OMIM:194190, 15%)
- COL4A4: Autosomal dominant Alport syndrome (ORPHA:88918, occasional); X-linked Alport syndrome (OMIM:301050)
- SLC52A2: Brown-Vialetto-van Laere syndrome 2 (OMIM:614707)
- RP1: Retinitis pigmentosa (ORPHA:791, very frequent)
- RNU6-9: Retinitis pigmentosa (ORPHA:791, very frequent)
- DNASE1L3 (deoxyribonuclease 1L3): Hypocomplementemic urticarial vasculitis (ORPHA:36412, occasional)
- COL11A2: Autosomal recessive otospondylomegaepiphyseal dysplasia (ORPHA:1427, very frequent); otospondylomegaepiphyseal dysplasia, autosomal dominant (OMIM:184840, 16/28); Autosomal dominant otospondylomegaepiphyseal dysplasia (ORPHA:166100, very frequent); 3 more
- DNMT1: Autosomal dominant cerebellar ataxia-deafness-narcolepsy syndrome (ORPHA:314404, very frequent); hereditary sensory neuropathy-deafness-dementia syndrome (OMIM:614116); autosomal dominant cerebellar ataxia, deafness and narcolepsy (OMIM:604121, 4/4)
- PMP22: Charcot-Marie-Tooth disease type 1E (ORPHA:90658, very frequent); Hereditary neuropathy with liability to pressure palsies (ORPHA:640, occasional); Charcot-Marie-Tooth disease type 1E (OMIM:118300, 1/1)
- HESX1: Septo-optic dysplasia spectrum (ORPHA:3157, occasional); Hypothyroidism due to deficient transcription factors involved in pituitary development or function (ORPHA:226307, occasional); Kallmann syndrome (ORPHA:478, occasional)
- VPS4A: cerebellar hypoplasia-intellectual disability-congenital microcephaly-dystonia-anemia-growth retardation syndrome (OMIM:619273, 2/5)
- PEX6: Infantile Refsum disease (ORPHA:772, frequent); Deafness-enamel hypoplasia-nail defects syndrome (ORPHA:3220, very frequent); Neonatal adrenoleukodystrophy (ORPHA:44, very frequent); 3 more
- CRB1 (crumbs cell polarity complex component 1): Retinitis pigmentosa (ORPHA:791, very frequent)
- CLRN2: hearing loss, autosomal recessive 117 (OMIM:619174, 3/3)
- SNAP29 (synaptosome associated protein 29): CEDNIK syndrome (ORPHA:66631, occasional); CEDNIK syndrome (OMIM:609528)
- TACO1: mitochondrial complex IV deficiency, nuclear type 1 (OMIM:220110)
- PEX3: Infantile Refsum disease (ORPHA:772, frequent); Neonatal adrenoleukodystrophy (ORPHA:44, very frequent); Zellweger syndrome (ORPHA:912, frequent)
- SIX5 (SIX homeobox 5): BOR syndrome (ORPHA:107, occasional)
- SLC35A2: SLC35A2-CDG (ORPHA:356961, occasional)
- NDUFV2: Isolated complex I deficiency (ORPHA:2609, very frequent)
- CRIPTO: Midline interhemispheric variant of holoprosencephaly (ORPHA:93926, frequent); Lobar holoprosencephaly (ORPHA:93924, frequent); Alobar holoprosencephaly (ORPHA:93925, frequent); 1 more
- ATP6V1B1: renal tubular acidosis, distal, 2, with progressive sensorineural hearing loss (OMIM:267300, 3/3)
- TTC8: Retinitis pigmentosa (ORPHA:791, very frequent)
- ELMO2: Ramon syndrome (ORPHA:3019, occasional)
- EMX2: Kallmann syndrome (ORPHA:478, occasional)
- FHL2: Familial isolated dilated cardiomyopathy (ORPHA:154, occasional)
- NKX2-1: Brain-lung-thyroid syndrome (ORPHA:209905, occasional)
- GMPPA: Triple A syndrome (ORPHA:869, occasional)
- COL9A1: Stickler syndrome, type 4 (OMIM:614134, 6/6); Autosomal recessive Stickler syndrome (ORPHA:250984, very frequent)
- MAPK1: Distal 22q11.2 microdeletion syndrome (ORPHA:261330, occasional)
- MIR96: autosomal dominant nonsyndromic hearing loss 50 (OMIM:613074)
- GJA1: Craniometaphyseal dysplasia (ORPHA:1522, occasional)
- MET: autosomal recessive nonsyndromic hearing loss 97 (OMIM:616705, 9/9)
- ASCL1: Haddad syndrome (ORPHA:99803, occasional)
- GET3: Familial isolated dilated cardiomyopathy (ORPHA:154, occasional)
- VHL: von Hippel-Lindau disease (OMIM:193300, 34/35)
- KDM2B: neurodevelopmental disorder with congenital cardiac defects and variable renal and ocular abnormalities (OMIM:621474, 1/1)
- EDN3: Waardenburg syndrome type 4B (OMIM:613265)
- FKBP6: Williams syndrome (ORPHA:904, frequent)
- TXNRD2: Familial isolated dilated cardiomyopathy (ORPHA:154, occasional)
- XPC: Xeroderma pigmentosum (ORPHA:910, frequent)
- POMGNT1 (protein O-linked mannose N-acetylglucosaminyltransferase 1 (beta 1,2-)): Retinitis pigmentosa (ORPHA:791, very frequent)
- RFC4: Morimoto-Ryu-Malicdan neuromuscular syndrome (OMIM:621010, 1/1)
- RLBP1: Retinitis pigmentosa (ORPHA:791, very frequent)
- SURF1: Charcot-Marie-Tooth disease type 4K (OMIM:616684); mitochondrial complex IV deficiency, nuclear type 1 (OMIM:220110)
- ANOS1: Kallmann syndrome (ORPHA:478, occasional)
- DHDDS: Retinitis pigmentosa (ORPHA:791, very frequent); (OMIM:621567, 1/1); retinitis pigmentosa 59 (OMIM:613861)
- TPRN: autosomal recessive nonsyndromic hearing loss 79 (OMIM:613307)
- SGPL1: nephrotic syndrome 14 (OMIM:617575, 2/8)
- FSD1L: Retinitis pigmentosa (ORPHA:791, very frequent)
- TMPO: Familial isolated dilated cardiomyopathy (ORPHA:154, occasional)
- SIX1: BOR syndrome (ORPHA:107, occasional); branchiootorenal syndrome 1 (OMIM:113650); branchiootic syndrome 3 (OMIM:608389); 2 more
- RRM1: progressive external ophthalmoplegia with mitochondrial dna deletions, autosomal recessive 6 (OMIM:620647, 1/5)
- NEU1: Sialidosis type 1 (ORPHA:812, very frequent); sialidosis type 2 (OMIM:256550)
- VCL: Familial isolated dilated cardiomyopathy (ORPHA:154, occasional)
- PPP2R3C: gonadal dysgenesis, dysmorphic facies, retinal dystrophy, and myopathy (OMIM:618419, 2/3)
- NDRG1: Charcot-Marie-Tooth disease type 4D (OMIM:601455, 3/3); Charcot-Marie-Tooth disease type 4D (ORPHA:99950, frequent)
- STIL: Midline interhemispheric variant of holoprosencephaly (ORPHA:93926, frequent); Lobar holoprosencephaly (ORPHA:93924, frequent); Alobar holoprosencephaly (ORPHA:93925, frequent); 1 more
- KITLG: autosomal dominant nonsyndromic hearing loss 69 (OMIM:616697); Waardenburg syndrome type 2 (ORPHA:895, frequent); Waardenburg syndrome 2F (OMIM:619947, 5/6)
- COL4A3: Autosomal dominant Alport syndrome (ORPHA:88918, occasional); X-linked Alport syndrome (OMIM:301050); autosomal dominant Alport syndrome (OMIM:104200); 1 more
- FGF17: Kallmann syndrome (ORPHA:478, occasional)
- WHRN: autosomal recessive nonsyndromic hearing loss 31 (OMIM:607084, 4/4); Usher syndrome type 2 (ORPHA:231178, very frequent)
- TMEM126A: autosomal recessive optic atrophy, OPA7 type (OMIM:612989, occasional)
- UBR1 (ubiquitin protein ligase E3 component n-recognin 1): Johanson-Blizzard syndrome (OMIM:243800, 1/1); Johanson-Blizzard syndrome (ORPHA:2315, frequent)
- PLCH1: Alobar holoprosencephaly (ORPHA:93925, frequent)
- COL4A6: X-linked Alport syndrome-diffuse leiomyomatosis (ORPHA:1018, frequent)
- ZNF408: Retinitis pigmentosa (ORPHA:791, very frequent)
- MT-TQ: MERRF (ORPHA:551, very frequent); MELAS (ORPHA:550, frequent)
- COG5: COG5-CDG (ORPHA:263487, occasional)
- CHCHD10: frontotemporal dementia and/or amyotrophic lateral sclerosis 2 (OMIM:615911, 2/8)
- TGIF1: Midline interhemispheric variant of holoprosencephaly (ORPHA:93926, frequent); Lobar holoprosencephaly (ORPHA:93924, frequent); Alobar holoprosencephaly (ORPHA:93925, frequent); 1 more
- TNC: autosomal dominant nonsyndromic hearing loss 56 (OMIM:615629, 11/11)
- SPTSSA: spastic paraplegia 90A, autosomal dominant (OMIM:620416, 1/2); spastic paraplegia 90B, autosomal recessive (OMIM:620417, 1/1)
- ALDH18A1: Autosomal dominant spastic paraplegia type 9A (ORPHA:447753, occasional)
- VPS11: VPS11-related autosomal recessive hypomyelinating leukodystrophy (ORPHA:466934, frequent)
- SF3B2: craniofacial microsomia 1 (OMIM:164210)
- FBN1: Stiff skin syndrome (ORPHA:2833, occasional)
- HARS1: Usher syndrome type 3 (ORPHA:231183, very frequent)
- TECTA: autosomal recessive nonsyndromic hearing loss 21 (OMIM:603629); autosomal dominant nonsyndromic hearing loss 12 (OMIM:601543)
